Transcription factor: ZNF100 (zinc finger protein 100)
Species: Homo sapiens
Database: ChEA3 tissue library, adipose
Content: genes co-expressed with the factor in samples of this tissue

Co-expressed genes (300):
TOX4, ZNF527, SPATA17, RPS2P45, KIAA1210, RP11-334E6.2, RP11-93O17.2, RP11-473P24.2, RP11-350G24.2, RP11-480O10.2, PCNX2, HMGN1P14, SHOX, RIPPLY3, ASB15, CELF4, CNKSR2, RP11-628J14.1, PAK3, MARVELD3, GJD2, RAD51C, RP5-994D16.11, LLNLF-187D8.1, ERCC4,
LRRC4C, RPS3AP46, ANKS1B, ZNF570, SYT14, UBTFL9, ZNF578, RP4-569D19.5, ZNF284, CTSLP2, ZNF66, FAM234B, GPR35, CPEB1, AC073055.2, ADH6, PCDHB9, RAD52, CDH7, PCDHB1, CCNI2, SPATA4, HEPACAM, MPZL3, GRM3,
MS4A10, RUNX3, AMER3, MOGAT3, CTD-2369P2.10, ZNF70, SKIDA1, DNMT3A, RP11-43P5.1, ZNF268, AC091493.1, SLITRK5, CD47, AC000367.1, GPR85, ZNF836, TIAL1, SLC41A2, CDC42SE1, PIGX, CTD-2062F14.2, CYP1A2, BCDIN3D, FAM110B, SCYL3,
KXD1, STRIP2, GDPGP1, GABBR2, COA6, SRSF6, LRRC69, RSRC1, KBTBD7, TRIM72, RPGRIP1, HNF1B, PGBD4, FGF18, SDC3, SLC15A1, AFMID, CELF5, ONECUT2, FAM76A, HINFP, DCLRE1C, CEP41, RND2, B3GAT2,
GINS4, TRIM41, PITX1, NMD3, PRRT2, OSBPL6, IL5RA, CNR2, ALG14, OCLN, ZDHHC2, SYT12, ZNF280B, GBP1P1, ZNG1E, PARD6B, KCNJ3, SLX4IP, GPATCH2, NUDT6, ELAVL3, RBM41, ZNF333, ZBTB20, KAT7,
PDGFA, TNFRSF13C, C16orf54, CPNE5, SLC30A7, CYCSP35, PPM1N, RP11-38O23.4, CFAP157, MYOG, SLC3A1, SHISA2, INTS6, RIC3, NPAS3, RP11-617J18.1, ZNF652, STK31, SENP2, LANCL3, WDR31, LRRC37A, ZNF414, GCNT4, SLC60A2P1,
MIR1915HG, RP11-229P13.2, KCNMB4, NPFFR1, EPPK1, U2AF1L4, TNFSF13B, CDKL1, SUZ12P1, PCSK6, MYO15A, EYA1, PPARA, ANK3, PLCE1, PIAS2, SRCIN1, PPIL6, CCR4, RP11-503N18.5, FGF8, PXMP4, ZNF546, RNASEH2B, WDR36,
PRRG3, WNT3, GRIN2A, METTL2A, SLC17A8, CACNA1A, TBR1, MMACHC, EMX2, ARID3A, PDZD7, HACE1, BTBD9, HAUS5, MIMS1, MIA2, MEMO1, PPIAL4G, PAX1, TIMM50, ZSWIM1, KAT8, VRK3, SLC25A48, FBXL17,
KCNMB1, SLC26A4, ZNF688, APOBEC3D, EEF1A1P14, MRPS23, NCALD, MYO3B, CACNG2, HDAC9, CHST5, LIPH, EFR3B, TMEM144, CD3G, FAM110D, TBC1D7, SYCP3, SAMD12, TRIM38, PRLHR, BTBD7P1, NTNG1, DPP6, DPF3,
RAB12, TRIM59, BROX, CD226, SHROOM1, RP11-217O12.1, RP11-354K4.1, ACVR2A, MYO9A, EGLN3, CAMK2B, KICS2, IFT88, AL513523.1, AL513523.2, PLEKHA3, SCUBE1, MIXL1, PCDHA5, CEBPZOS, PTGIR, EFCAB11, METTL9, NHLRC2, MARVELD2,
COMMD4, BMPR1B, CENPQ, ZNF286B, VDAC1P8, MTHFD2P1, SERAC1, ADNP, MAFF, FANK1, RBM23, ADRB1, DCUN1D3, RP11-113I24.1, ARL4A, ATP1B2, PDE11A, PRKN, KPNB1, TTC39C, PIGR, TMPRSS3, KCNJ2, KLLN, SLC35F1,
SLC14A1, USP49, PCDH17, DLX6, GPR157, SFI1, WDR43, PAX5, ZNF506, FBXO21, SULT1A1, TBX5, HAUS3, RALYL, PRCP, CSMD1, STX3, ABHD18, MS4A2, PHIP, RAP2C, DNASE1, RFC3, CNNM2, DR1
